Organism: Xenopus tropicalis
Source: Gene Ontology annotations
Aspect: cellular component
Evidence codes: IBA biological aspect of ancestor

Genes annotated directly: is active in, IBA (7):
acan bcan hapln1 hapln3 hapln4 ncan vcan

GO term: perineuronal net
A dense extracellular matrix (ECM) that forms around many neuronal cell bodies and dendrites late in development and is responsible for synaptic stabilization in the adult brain.
Identifier: GO:0072534
Synonyms: PNN
Parent terms: is a perisynaptic extracellular matrix
